Organism: Homo sapiens
Source: Enrichr library Jensen DISEASES
Set type: genes associated with a disease
Resource: http://diseases.jensenlab.org/

Genes (14):
ANKRA2, CCDC8, CRIPT, CUL7, CUL9, FBXW8, IGFALS, NBAS, NRN1, OBSL1, RFX5, RFX7, SRCAP, SUDS3

Set: 3-M syndrome
